# anterograde axonal transport (GO:0008089)

Organism: Danio rerio
Source: FishEnrichr library GO Biological Process 2018
Set type: genes annotated to a Gene Ontology biological process

Genes (10):
- ap3d1 (adaptor related protein complex 3 subunit delta 1)
- dtnbp1a (dystrobrevin binding protein 1a)
- fmr1 (fragile X messenger ribonucleoprotein 1)
- fxr1 (FMR1 autosomal homolog 1)
- fxr2 (FMR1 autosomal homolog 2)
- kif3a (kinesin family member 3A)
- si:dkey-28e7
- spast (spastin)
- terf2 (telomeric repeat binding factor 2)
- trak2 (trafficking protein, kinesin binding 2)
